Organism: Caenorhabditis elegans
Source: Gene Ontology annotations
Aspect: biological process
Evidence codes: IEA electronic annotation

Genes annotated directly (1):
- K07B1.7 (G-patch domain-containing protein): involved in, IEA

GO term: negative regulation of type I interferon production
Any process that stops, prevents, or reduces the frequency, rate, or extent of type I interferon production. Type I interferons include the interferon-alpha, beta, delta, episilon, zeta, kappa, tau, and omega gene families.
Identifier: GO:0032480
Synonyms: down regulation of type I interferon production; down-regulation of type I interferon production; downregulation of type I interferon production; negative regulation of type I IFN production
Parent terms: is a negative regulation of cytokine production; is a regulation of type I interferon production
Regulates: negatively regulates type I interferon production
